pcbd1
Homo sapiens, Harmonizome dataset GeneRIF Biological Term Annotations

pterin-4 alpha-carbinolamine dehydratase/dimerization cofactor of hepatocyte nuclear factor 1 alpha. This gene encodes a member of the pterin-4-alpha-carbinolamine dehydratase family. The encoded protein has been identified as a moonlighting protein based on its ability to perform mechanistically distinct functions. The encoded protein functions as both a dehydratase involved in tetrahydrobiopterin biosynthesis, and as a cofactor for HNF1A-dependent transcription. A deficiency of this enzyme leads to hyperphenylalaninemia. Alternative splicing results in multiple transcript variants. [provided by RefSeq, Jan 2014] (NCBI Entrez Gene Database, 5092)

Set type: biological term
Association: gene-biological term associations from literature-supported statements describing functions of genes
Measurement: association by literature curation

Genes (3):
- FXYD2 (FXYD domain containing ion transport regulator 2)
- HNF1B (HNF1 homeobox B)
- PCBD1 (pterin-4 alpha-carbinolamine dehydratase 1)
